# PMC3348545-NIHMS263168-supplement-3.pdf-250-HIPK3 HIPK3

Organism: Homo sapiens
Source: Enrichr library Rummagene kinases
Set type: gene sets mined from supplementary tables of open-access papers
Resource: https://rummagene.com/

Genes (40):
- PRDM11 (PR/SET domain 11)
- CD44 (CD44 molecule (IN blood group))
- LDLRAD3 (low density lipoprotein receptor class A domain containing 3)
- TRAF6 (TNF receptor associated factor 6)
- LRRC4C (leucine rich repeat containing 4C)
- ABTB2 (ankyrin repeat and BTB domain containing 2)
- PAMR1 (peptidase domain containing associated with muscle regeneration 1)
- TSPAN18 (tetraspanin 18)
- ACCS (1-aminocyclopropane-1-carboxylate synthase homolog (inactive))
- HSD17B12 (hydroxysteroid 17-beta dehydrogenase 12)
- APIP (APAF1 interacting protein)
- CHST1 (carbohydrate sulfotransferase 1)
- SLC1A2 (solute carrier family 1 member 2)
- CAPRIN1 (cell cycle associated protein 1)
- TTC17 (tetratricopeptide repeat domain 17)
- CD82 (CD82 molecule)
- FJX1 (four-jointed box kinase 1)
- MAPK8IP1 (mitogen-activated protein kinase 8 interacting protein 1)
- CD59 (CD59 molecule (CD59 blood group))
- IFTAP (intraflagellar transport associated protein)
- TP53I11 (tumor protein p53 inducible protein 11)
- API5 (apoptosis inhibitor 5)
- COMMD9 (COMM domain containing 9)
- RAG1 (recombination activating 1)
- EXT2 (exostosin glycosyltransferase 2)
- RAG2 (recombination activating 2)
- ELF5 (E74 like ETS transcription factor 5)
- CAT (catalase)
- SYT13 (synaptotagmin 13)
- TRIM44 (TRIM family member 44)
- ALKBH3 (alkB homolog 3, alpha-ketoglutarate dependent dioxygenase)
- EHF (ETS homologous factor)
- SLC35C1 (solute carrier family 35 member C1)
- NAT10 (N-acetyltransferase 10)
- ALX4 (ALX homeobox 4)
- LMO2 (LIM domain only 2)
- FBXO3 (F-box protein 3)
- PDHX (pyruvate dehydrogenase complex component X)
- CRY2 (cryptochrome circadian regulator 2)
- KIAA1549L (KIAA1549 like)

Study: PMC3348545
